Disease: kuru
Species: Mus musculus
Database: Alliance of Genome Resources disease annotations
Description: A prion disease found exclusively among the Fore linguistic group natives of the highlands of NEW GUINEA. The illness is primarily restricted to adult females and children of both sexes. It is marked by the subacute onset of tremor and ataxia followed by motor weakness and incontinence. Death occurs within 3-6 months of disease onset. The condition is associated with ritual cannibalism, and has become rare since this practice has been discontinued. Pathologic features include a noninflammatory loss of neurons that is most prominent in the cerebellum, glial proliferation, and amyloid plaques. (From Adams et al., Principles of Neurology, 6th ed, p773)
Identifier: DOID:648
Synonyms: kuru encephalopathy
Parent terms: is a prion disease
Evidence codes: IEA electronic annotation

Associated genes (1):
- Prnp (prion protein): implicated via orthology, IEA based on PRNP (Hsa)
